# intrahepatic bile duct development

Organism: Danio rerio
Source: Gene Ontology annotations
Aspect: biological process
Evidence codes: IGI genetic interaction; IMP mutant phenotype

The progression of the intrahepatic bile ducts over time, from their formation to the mature structure. Intrahepatic bile ducts (bile ducts within the liver) collect bile from bile canaliculi in the liver, and connect to the extrahepatic bile ducts (bile ducts outside the liver).

Genes annotated directly (13):
- add3a (adducin 3 (gamma) a): acts upstream of or within, IMP PMID:41589307
- atp6ap2 (ATPase H+ transporting accessory protein 2): acts upstream of or within, IGI with vps33b PMID:22465374; IMP PMID:22465374
- cldn15lb (claudin 15-like b): acts upstream of or within, IMP PMID:22020048
- dnmt1 (DNA methyltransferase 1): acts upstream of or within, IMP PMID:21319190
- furinb (furin, paired basic amino acid cleaving enzyme b): acts upstream of or within, IMP PMID:36017776
- hnf1ba (HNF1 homeobox Ba): acts upstream of or within, IGI with ZFIN:ZDB-MRPHLNO-110413-4 PMID:21215262
- ilf2 (interleukin enhancer binding factor 2): acts upstream of or within, IMP PMID:32709532
- jag1b (jagged canonical Notch ligand 1b): acts upstream of or within, IGI with ZFIN:ZDB-GENO-180614-3 PMID:28974684
- man1a2 (mannosidase, alpha, class 1A, member 2): acts upstream of or within, IGI with ZFIN:ZDB-MRPHLNO-120425-4, ZFIN:ZDB-MRPHLNO-210712-1 PMID:33192543; IMP PMID:33192543
- rargb (retinoic acid receptor, gamma b): acts upstream of or within, IMP PMID:22982668
- snapc2 (small nuclear RNA activating complex, polypeptide 2): acts upstream of or within, IMP PMID:22222761
- snapc4 (small nuclear RNA activating complex, polypeptide 4): acts upstream of or within, IMP PMID:22222761
- vps33b (VPS33B late endosome and lysosome associated): acts upstream of or within, IMP PMID:16284120; IGI with atp6ap2 PMID:22465374

Identifier: GO:0035622
Synonyms: IHBD development; intrahepatic biliary duct development
Parent terms: is a common bile duct development; part of liver development
